Organism: Homo sapiens
Source: Alliance of Genome Resources disease annotations
Evidence codes: IAGP association of genotype and phenotype

Associated genes (1):
- IFT122 (intraflagellar transport 122): implicated, IAGP

Disease: cranioectodermal dysplasia 1
A cranioectodermal dysplasia that has material basis in homozygous or compound heterozygous mutation in the IFT122 gene on chromosome 3q21.
Identifier: DOID:0080803
Synonyms: CED1; Levin syndrome I
Parent terms: is a cranioectodermal dysplasia
